# Krt17

Organism: Mus musculus
Source: miEAA, NPInter mature

microRNAs (14):
mmu-miR-677-5p, mmu-miR-124-3p, mmu-miR-30a-3p, mmu-miR-181b-5p, mmu-miR-1962, mmu-miR-412-3p, mmu-miR-743b-3p, mmu-miR-199b-3p, mmu-miR-199a-3p, mmu-miR-22-3p, mmu-miR-181d-5p, mmu-miR-485-3p, mmu-miR-30e-3p, mmu-miR-1983
